JUND (JunD proto-oncogene, AP-1 transcription factor subunit) (part 4 of 9)
Homo sapiens, UniBind robust binding sites

Method: ChIP-seq peaks with a well-placed motif match, within 1000 bases of a transcription start site; from most of the collection's experiments

Genes with a site, most supported first, continued:
C1orf216, AGO4, AGO1, AGO3, MEAF6, AIRIM, AL354702.2, NDUFS5, MACF1, HPCAL4, ZNF684, ENSG00000204060, FOXO6-AS1, ZMYND12, PPCS, ERMAP, ENSG00000288955, SLC2A1, SLC2A1-DT, CFAP144, C1orf210, ATP6V0B, ENSG00000285649, CCDC24, SLC6A9,
MIR5584, ENSG00000290102, LINC01562, EPS15-AS1, RNA5SP48, COA7, CPT2, CZIB, CZIB-DT, YIPF1, TCEANC2, MIR4781, PCSK9, OMA1, AL035411.3, ENSG00000238242, NFIA, NFIA-AS1, RPSAP65, PGM1, AL445205.1, ENSG00000234784, SGIP1, ENSG00000248458, GADD45A,
ZRANB2, CRYZ, USP33, MIGA1, RNA5SP21, SAMD13, CTBS, ENSG00000284882, AC092807.2, AC092807.1, SH3GLB1, HS2ST1, LINC01140, LMO4, PKN2, PKN2-AS1, ENSG00000284637, RNU4-59P, RPL5, ENSG00000229052, PLPPR4, PALMD, AL445928.2, DBT, ENSG00000230287,
RTCA, ENSG00000224616, AC099670.3, EXTL2, AC104506.1, WDR47, TMEM167B, TMEM167B-DT, CELSR2, MYBPHL, GNAI3, ENSG00000290117, CSF1, ENSG00000234020, RAP1A, CTTNBP2NL, LRIG2, LRIG2-DT, PTPN22, NGF, CD58, TRIM45, VTCN1, WDR3, GDAP2,
SPAG17, LOC105378930, GAPDHP74, HMGCS2, AL592494.1, ENSG00000290121, RNVU1-14, AC245014.3, TXNIP, LOC124904613, RNVU1-8, ACP6, MIR4257, LOC107985203, RPS27AP6, SEMA6C, ENSG00000289288, SNX27, ENSG00000234614, AL513523.4, AL162591.2, MIR4258, EFNA1, KRTCAP2, CLK2,
PKLR, FDPS, ASH1L, DAP3, YY1AP1, RXFP4, ARHGEF2-AS2, UBQLN4, LAMTOR2, RAB25, LOC124900449, SLC25A44, IQGAP3, AL590666.4, AL590666.1, ENSG00000279430, SLAMF9, IGSF8, PEA15, VANGL2, NECTIN4, ADAMTS4, AL592295.4, NUF2, RGS5,
LRRC52-AS1, TMCO1, FMO9P, CD247, MPC2, DCAF6, GPR161, LOC101928565, AL031726.2, VAMP4, METTL13, PRDX6-AS1, TEX50, ENSG00000232750, LINC01686, SHCBP1L, ENSG00000226570, AL136987.1, KCNT2, ENSG00000287989, PTPRC, ENSG00000290125, RNU6-570P, AC104461.1, RNU6-501P,
UBE2T, ETNK2, PPP1R15B, ENSG00000288934, LEMD1, IKBKE, MAPKAPK2, C4BPA, ENSG00000203709, ENSG00000289071, SLC30A1, MIR3122, SMYD2, GPATCH2, SPATA17, ENSG00000223375, ENSG00000221571, LINC01352, AL445423.1, AL360013.3, SEPTIN7P13, ENSG00000291068, AC099066.1, ACBD3, ENSG00000275406,
JMJD4, IBA57-DT, RAB4A, RAB4A-AS1, COG2, C1orf198, TRIM67, TSNAX, TSNAX-DT, TSNAX-DISC1, ENSG00000287856, ENSG00000224436, RN7SL299P, LINC00184, ENSG00000228044, TOMM20, ENSG00000229291, ERO1B, AL359259.1, ENSG00000213026, DRC8, ENSG00000272195, SMYD3, SCCPDH, SH3BP5L,
MIR3124, ZNF692-DT, DIP2C-AS1, GTPBP4, AL359878.1, PITRM1, TUBAL3, NET1, ENSG00000240180, FBH1, ENSG00000289934, ENSG00000238266, LINC00706, ENSG00000285845, TAF3, ENSG00000236420, ENSG00000235763, SUV39H2, ENSG00000272853, DCLRE1C, PTER, HACD1, STAM, STAM-DT, AL358780.1,
AL158211.3, SPAG6, AL512598.1, SELENOOLP, LRRC37A6P, LINC02652, EPC1-AS1, ENSG00000233825, CCDC7, ENSG00000286409, ENSG00000288987, CUL2, CCNY, ENSG00000271335, CSGALNACT2, CSGALNACT2-DT, ENSG00000254929, ASAH2, ASAH2B, MIR605, AC069079.1, PRKG1-AS1, ZWINT, LOC124902546, AL592430.2,
LINC00845, HNRNPH3, VPS26A, LRRC20, ADAMTS14, SGPL1, ENSG00000289738, ENSG00000289592, CHST3, MICU1, ENSG00000280166, NUDT13, AC022400.4, COMTD1, ZNF503-AS1, AL589863.2, LDB3, ATAD1, CFL1P1, FAS, ENSG00000237417, RBP4, FRA10AC1, HELLS, PAWRP1,
PDLIM1, ALDH18A1, TCTN3, BLNK, PGAM1, AVPI1, ENTPD7, AL133353.1, COX15, CUTC, ENSG00000285932, ABCC2, NANOGP6, CWF19L1, BTRC, ENSG00000166272, PDCD11, ATP5MK, NEURL1-AS1, SH3PXD2A, ENSG00000289744, MIR4482, LINC02620, AL360182.2, SMNDC1,
DUSP5, TCF7L2, ENSG00000234393, LOC101927692, HSPA12A, FAM204A, AL139407.1, RGS10, ENSG00000234569, ATE1, ENSG00000226864, EDRF1, AL158835.2, BCCIP, AL589787.2, LINC00601, C10orf90, C10orf143, FP565171.1, ADGRA1, ENSG00000256925, PAOX, BET1L, LOC124906938, SLC25A22,
AP006621.1, TOLLIP-DT, CTSD, AC068580.1, ENSG00000250644, CD81, KCNQ1OT1, SLC67A1-AS, HBD, ENSG00000229988, ENSG00000290652, OR51Q1, CAVIN3, SMPD1, HPX, NRIP3, NRIP3-DT, ENSG00000254554, USP47, ENSG00000254680, AC021269.3, ENSG00000254791, ENSG00000240454, PDE3B, CALCB,
PIK3C2A, USH1C, SAAL1, ENSG00000255254, BBOX1, PAX6, QSER1, HIPK3, FBXO3, LMO2, CD44, CD44-DT, AL135934.1, TRIM44, AC090692.1, API5, TSPAN18, ENSG00000254427, AC116021.1, ATG13, HARBI1, PSMC3, RTN4RL2, ZDHHC5, MED19,
TMX2, TMX2-CTNND1, ENSG00000255073, GLYATL1, AP001652.1, FAM111A, FAM111A-DT, LOC100422399, TMEM109, TMEM216, CPSF7, SDHAF2, ENSG00000256591, LOC105369329, TMEM258, FEN1, MIR611, RPS2P37, INCENP, AP003064.2, EEF1G, ENSG00000289562, LRRN4CL, BSCL2, RNU2-2,
PLAAT5, PLAAT4, ENSG00000270269, STIP1, ENSG00000289486, FERMT3, CDC42BPG, MAJIN, SAC3D1, VPS51, MRPL49, FAU, CAPN1, CAPN1-AS1, SLC22A20P, POLA2, ENSG00000285816, AP000944.6, FRMD8, FAUP4, MASCRNA, MAP3K11, AP5B1, FIBP, BANF1,
EIF1AD, CST6, TMEM151A, ENSG00000289560, LRFN4, PC, ENSG00000179038, AP003385.3, MRGPRF, MRGPRF-AS1, TPCN2, ENSG00000255606, AP003555.1, SHANK2, KRTAP5-7, AP002761.4, DNAJB13, AP003717.4, C2CD3, PPME1, KCNE3, POLD3, SPCS2, XRRA1, AP001972.4,
ARRB1, EMSY, EMSY-DT, TSKU, B3GNT6, MYO7A, ENSG00000227097, TMEM126A, FZD4, FZD4-DT, TMEM135, BKGD, ENSG00000284057, ENSG00000250519, JRKL, ENSG00000270868, MMP12, RPL21P96, ACAT1, ATM, ZC3H12C, PPP2R1B, AP001781.1, ENSG00000254450, CRYAB,
HSPB2, HSPB2-C11orf52, ENSG00000254638, AP002755.1, NXPE1, CADM1, AP000997.3, CD3D, IFT46, CXCR5, MIR4492, RN7SL688P, ENSG00000255121, H2AX, ENSG00000289124, NLRX1, DRC12, ENSG00000263873, ENSG00000289553, SORL1, SORL1-AS1, BLID, HSPA8, AP000926.2, OR8D1,
SIAE, ROBO4, VSIG10L2, RPUSD4, SIRAL1, TIRAP, DCPS, LOC105369558, ZBTB44-DT, ZBTB44, LINC02873, AC004803.1, ERC1, ENSG00000289832, CACNA2D4, LINC00940, ENSG00000256902, TEAD4, ENSG00000250770, FERRY3, RAD51AP1, NCAPD2, MRPL51, LPCAT3, RPS20P28,
ENSG00000256004, M6PR, LINC00612, A2M-AS1, CLEC2D, ENSG00000255958, BORCS5, LOH12CR2, ATF7IP, AC073651.1, RECQL, GOLT1B, KCNJ8, RASSF8, RASSF8-AS1, MED21, REP15, CAPRIN2, AC010198.1, ENSG00000256159, ENSG00000256372, AC048344.4, ENSG00000257718, CNTN1, PRICKLE1,
TWF1, LOC124900322, AC121338.2, ZNF641, AC090115.1, ENSG00000257763, CACNB3, PRKAG1, LMBR1L, SPATS2, AQP6, SCN8A, AC068987.1, ENSG00000257389, ENSG00000241146, TNS2, SOAT2, SLC61A1, PFDN5, ENSG00000288663, ATF7, ATF7-NPFF, HOXC4, MIR148B, ENSG00000258086,
AC079313.2, PDE1B, OR10AE3P, ORMDL2, SARNP, PYM1, DGKA, AC034102.8, AC034102.7, CS, IL23A, ATP5F1B, NEMP1, MARS1, MIRLET7I, LINC01465, AC078962.3, TBC1D30, ENSG00000288591, AC026124.2, RNA5SP362, LLPH, LLPH-DT, AC078777.1, AC025423.1,
ENSG00000258168, ZFC3H1, THAP2, ENSG00000257364, GLIPR1, PAWR, SNRPGP20, ACSS3, AC009522.1, ENSG00000186076, CRADD, MIR7844, VEZT, FGD6, HAL, ENSG00000257878, CDK17, PAFAH1B2P2, NR1H4, AC063947.1, RPL9P24, AC026108.1, ENSG00000257994, HSP90B1, MIR3652,
GLT8D2, CHST11, ALDH1L2, ENSG00000257611, AC007695.1, TMEM263, ENSG00000289344, USP30, LINC01486, AC084876.1, VPS29, TCTN1, PPP1CC, TMEM116, SLC8B1, PLBD2, ENSG00000257359, TBX3, AC079384.2, FBXW8, TAOK3, BICDL1, NRAV, TMEM120B, CCDC62,
ENSG00000280381, KMT5A, AC145423.3, RILPL1, AC068790.3, AC079949.1, AC079949.5, AC079949.2, RIMBP2, ENSG00000280002, ENSG00000279993, FBRSL1, CHFR, ENSG00000236617, GJB2, CRYL1, EEF1AKMT1, SAP18, LOC124900339, SKA3, MRPL57, MIPEPP3, LOC101928764, AL160035.1, USP12,
ENSG00000230641, POMP, ENSG00000289569, MTUS2, LINC00572, LINC00365, ENSG00000232117, KATNAL1, AL161893.1, UBE2L5, ENSG00000236094, ENSG00000230300, SPART, RN7SKP2, ENSG00000226519, SNORA31B, SLC25A30, ENSG00000251015, ZC3H13, CPB2-AS1, RUBCNL, ESD, ARL11, KPNA3, AL136301.1,
AL137060.3, RPS4XP16, CKAP2, CKAP2-DT, SUGT1, SUGT1-DT, RNU7-88P, DIAPH3-AS1, LINC00355, SSR1P2, TBC1D4, CLN5, ENSG00000283208, AC001226.1, SLITRK6, GPC6, ENSG00000289204, MBNL2, ENSG00000286334, UBAC2, UBAC2-AS1, GGACT, ENSG00000229599, TEX30, ERCC5,
LINC00460, ENSG00000227248, LIG4, AL157762.1, IRS2, AL162497.1, LINC00396, ING1, F10-AS2, SLC9D1, CHAMP1, PIP4P1, RNASE1, NDRG2, AL161668.1, SALL2, TRAV2, TRAV13-2, TRAV40, TRAJ24, TRAJ23, TRAC, PRMT5, PRMT5-DT, SLC7A8,
RNU6-1138P, ENSG00000270433, SLC22A17, ENSG00000258973, STXBP6, LINC02293, DTD2, SPTSSA, BAZ1A, BRMS1L, AL162311.3, LOC100422334, DORIP1, ENSG00000258633, RN7SKP193, GNG2, ERO1A, PSMC6, ENSG00000285774, SAMD4A, LINC00520, ENSG00000258776, AP5M1, EXOC5, ACTR10,
ENSG00000258989, SNAPC1, SYNE2, ESR2, AL161756.1, FNTB, ENSG00000289208, VTI1B, ENSG00000258531, ACTN1, ENSG00000280073, SUSD6, MAP3K9-DT, DNAL1, MIDEAS-AS1, FOS, ENSG00000259687, TGFB3, IFT43, ADCK1, TSHR, ENSG00000258675, ENSG00000258814, AL049775.2, CALM1,
GOLGA5, UBR7, SERPINA10, ENSG00000289541, SERPINA12, AL121612.1, GLRX5, RN7SL523P, ENSG00000225746, SNORD114-14, SNORD114-16, SNORD114-15, SNORD114-19, SNORD114-18, LOC124903417, LOC124903420, LOC124903422, LOC124903387, ENSG00000289862, MARK3, AL132712.2, CEP170B, CLBA1, TEDC1, IGHV3-63,
TUBGCP5, GABRB3, AC021979.2, TJP1, AC022613.2, RNU6-466P, MTMR10, SCG5-AS1, FMN1, EMC7, PGBD4, NOP10, NUTM1, LOC105370764, ENSG00000280396, ENSG00000261635, MEIS2, ENSG00000288808, RASGRP1, GPR176, BMF, ENSG00000279409, RNA5SP392, RPUSD2, RAD51,
RAD51-AS1, GCHFR, SPINT1, SPINT1-AS1, ITPKA, ENSG00000259838, MGA, ENSG00000258461, TMEM62, CCNDBP1, AC068724.1, LOC124903478, RN7SL487P, SERINC4, HYPK, CTDSPL2, ENSG00000259595, B2M, PATL2, SHF, AC051619.8, DUT, DUT-AS1, AHCYP7, USP8,
TRPM7, LOC128092252, LOC107983981, PIGB, PIGBOS1, TEX9, ENSG00000289948, RNF111, RNU6-212P, GCNT3, GTF2A2, ENSG00000259564, AC079328.2, RPS27L, CIAO2A, MAP2K5, ENSG00000260007, RPLP1, ENSG00000289525, ENSG00000235420, THSD4, ENSG00000275527, CSK, COMMD4, SIN3A,
FBXO22, TMEM266-AS1, ENSG00000290666, CIB2, DNAJA4, PSMA4, FDPSP9, BCL2A1, ENSG00000277782, TLNRD1, MEX3B, ENSG00000289704, CPEB1, ENSG00000260836, CPEB1-AS1, WHAMM, ENSG00000291159, AC012291.2, PDE8A, ENSG00000259375, DET1, ENSG00000261549, MIR9-3HG, ZNF710, U7,
MAN2A2, ENSG00000289464, AC012409.1, TTC23-AS1, SNRPA1, SNRPA1-DT, LINC02348, LUC7L, MRPL28, JMJD8, LMF1, BAIAP3, JPT2, ENSG00000278987, NME3, PGP, ABCA3, TEDC2-AS1, PRSS30P, ENSG00000289222, PAQR4, PKMYT1, AC004233.3, ENSG00000289281, LOC124900372,
ZNF213, ZNF213-AS1, MEFV, ZNF263, AC025283.2, ZNF174, ZSCAN32, NAA60, VASN, DNAJA3, ZNF500, ENSG00000260350, ENSG00000280153, AC007014.2, TXNDC11, ENSG00000260488, ENSG00000259899, AC109597.2, BFAR, AC026401.1, ABCC1, ENSG00000279415, XYLT1, THUMPD1, ACSM3,
CRYM, ENSG00000258186, ENSG00000291073, EEF2K, POLR3E, ENSG00000260905, ENSG00000262587, LCMT1P1, ENSG00000271105, KDM8, AC109460.4, QPRT, TBX6, ENSG00000273724, RNF40, CFAP119, ZNF629, BCKDK, FUS, ZNF843, ENSG00000260724, VPS35, PHKB, ITFG1, ZNF423,
CNEP1R1, AC009166.3, AKTIP, MMP2, ENSG00000279030, GNAO1, GNAO1-DT, ENSG00000279764, AC026461.3, CIAPIN1, COQ9, USB1, ZNF319, AC092138.1, LOC107984807, CMTM3, NOL3, EXOC3L1, AC027682.4, THAP11, ESRP2, RNU4-30P, HAS3, TERF2, CYB5B,
NOB1, AC012184.1, AC009053.2, PDPR2P, CTRB1, ENSG00000280152, AC009139.1, LOC112268165, ENSG00000260706, C16orf46-AS1, MPHOSPH6, ENSG00000261029, CEDORA, HSBP1, CDH13-AS2, ENSG00000288849, ENSG00000260340, AC092275.1, AC093519.2, SLC7A5, CYBA, MVD, SNAI3-AS1, CDH15, SPATA2L,
FANCA, SPIRE2, CENPBD1P, AFG3L1P, ABR, INPP5K, AC090617.2, TSR1, ENSG00000289388, RAP1GAP2, CXCL16, CHRNE, AC004771.4, NUP88, RPAIN, DHX33, ENSG00000262099, SLC13A5, ENSG00000215067, RNASEK, BCL6B, ENSG00000279812, EIF5A, NEURL4, FGF11,
CHRNB1, SENP3, SOX15, ENSG00000275011, ENSG00000214999, SNORD118, MIR4521, NDEL1, HS3ST3A1, ENSG00000230647, PIGL, MED9, DRC3, TOM1L2, GID4, FLII, PRPSAP2, AC107982.2, AC124066.1, WSB1, MIR4522, ENSG00000265060, LOC105371712, PPY2P, PIGS,
BLTP2, AC010761.6, NEK8, AC010761.2, GOSR1, AC011840.3, ENSG00000279431, AC138207.4, EVI2A, LRRC37B, ENSG00000264300, RHOT1, CCL7, CCL8, SLFN12L, PEX12, RASL10B, ENSG00000275688, CCL15, PIGW, MYO19, DHRS11, ARHGAP23, LASP1, RDM1P5,
ENSG00000265799, CSF3, WIPF2, ENSG00000287644, KRTAP3-1, KRTAP4-6, MIR6781, AOC4P, RNU6-470P, CD300LG, G6PC3, FZD2, AC005180.2, HEXIM2, ENSG00000224505, KANSL1, KANSL1-AS1, GOSR2, ENSG00000261886, ENSG00000262633, ENSG00000263293, AC018521.2, NFE2L1, SNX11, IGF2BP1,
AC091133.3, SLC35B1, AC027801.3, MRPL27, EME1, ANKRD40CL, TOB1, TOB1-AS1, AC005920.1, AC005920.3, UTP18, MMD, MRPS23, SEPTIN4, ENSG00000290039, RNU1-108P, ENSG00000278863, MIR4729, RNU6-450P, RNFT1, RNFT1-DT, ENSG00000267526, H3P42, RN7SL606P, STRADA,
TCAM1P, ICAM2, POLG2, ENSG00000271779, ENSG00000270714, ENSG00000264057, GNA13, RNA5SP444, ENSG00000266473, ENSG00000279880, ENSG00000237854, LOC124904048, ENSG00000291214, WIPI1, CASC17, VCF1, MTNAP1, HID1, RNU6-938P, TMEM94, UNC13D, WBP2, PRPSAP1, PGS1, ENGASE,
ENDOV, RNF213-AS1, ENSG00000280351, PCYT2, AC132872.2, CD7, NARF, NARF-AS2, ENSG00000279744, ENSG00000262898, ENSG00000279143, ENSG00000266575, LOC105371956, GAPLINC, AP002478.2, PTPRM, LOC124904242, AP001180.2, ENSG00000266955, PSMG2, CEP76, AP005482.2, SEH1L, AP002505.1, ENSG00000279962,
AC011731.1, OSBPL1A, ZNF521, ENSG00000265888, DSC2, NOL4, AC104985.2, INO80C, ENSG00000267140, ENSG00000289891, AC055840.1, TPGS2, KIAA1328, ENSG00000267101, PIAS2, KATNAL2, ENSG00000267591, RPLP0P11, ENSG00000280098, RAB27B, LOC105372143, RNU6-567P, PIGN, CCDC102B, RPS2P6,
ENSG00000278971, ZNF407, ZNF407-AS1, AC015819.5, ZNF516-AS1, ENSG00000267409, CDC34, PLK5, MKNK2, AP3D1, DOT1L, LMNB2, ENSG00000105694, THOP1, NCLN, FZR1, EBI3, UBXN6, SEMA6B, PLIN3, KDM4B, CLPP, AC011491.3, TNFSF9, RPL7P50,
TNFSF14, PNPLA6, SNAPC2, CD320, KANK3, ZNF317, OLFM2, ANGPTL6, AC011511.3, ICAM1, ICAM4, AC114271.1, CDKN2D, MIR6793, SPC24, SWSAP1, AC024575.1, ZNF653, ENSG00000267477, ELOF1, ZNF441, ENSG00000196826, ZNF564, DHPS, ENSG00000285589,
JUNB, SYCE2, MIR5695, AC092069.1, TRMT1, ENSG00000267582, BRME1, CC2D1A, PALM3, MIR1199, DNAJB1, CYP4F3, UCA1, CLEC4OP, ENSG00000279198, FCHO1, SSBP4, ISYNA1, REX1BD, ENSG00000289378, AC008738.1, AC008738.2, HPN, USF2, ETV2,
PRODH2, ZNF146, ZNF565, ZNF529, ZNF529-AS1, ZNF382, ZNF527, SIRT2, NFKBIB, RPS16, SUPT5H, EID2, PSMC4, EGLN2, CCDC97, LOC105372401, EXOSC5, BCKDHA, AC243960.3, ENSG00000289298, ARHGEF1, ZNF575, ZNF428, CADM4, KCNN4,
ZNF224, ZNF296, ENSG00000267395, FOXA3, DACT3-AS1, ENSG00000269014, AP2S1, EHD2, PLA2G4C, SYNGR4, TMEM143, SACK1E, DBP, AC026803.1, CGB2, ENSG00000267335, CGB1, ENSG00000267685, TEAD2, PIH1D1, ALDH16A1, BCL2L12, IRF3, ENSG00000269352, ENSG00000268518,
C19orf48P, SIGLEC10, CEACAM18, ZNF175, LINC01530, ZNF577, ZNF649-AS1, ZNF616, ENSG00000269646, ZNF761, TPM3P9, PRPF31, TFPT, SBK2, U2AF2, ZNF787, AC006116.9, ZNF542P, ZNF544, ENSG00000283515, RNF225, ZNF584, ENSG00000232098, ZNF446, FAM110C,
ACP1, LOC105373346, COLEC11, U91324.1, ASAP2, LOC105373418, GRHL1, ODC1, ENSG00000257135, GREB1, AC106875.2, LOC100506405, AC009486.2, RDH14, TTC32, ENSG00000271991, LAPTM4A, PUM2, ENSG00000224361, AC013267.2, ENSG00000217718, CENPA, MAPRE3, AC013403.2, TRIM54,
KRTCAP3, MRPL33, ENSG00000277035, AC104695.4, LTBP1, DHX57, MORN2, LOC100419512, LINC01914, LINC02898, PREPL, AC009236.1, AC017006.1, EPAS1, CRIPT, PIGF, AC016722.1, AC073283.2, FOXN2, STON1-GTF2A1L, CHAC2, TSPYL6, EML6, SANBR, AHSA2P,
LOC100422418, ENSG00000289943, AC012368.1, ENSG00000226756, LOC124906140, ENSG00000273763, RNU6-1216P, RNA5SP96, ATP6V1B1-AS1, SFXN5, NAT8, DGUOK, WDR54, ENSG00000159239, C2orf81, WBP1, TACR1-AS1, MRPL19, SH2D6, C2orf68, IMMT, AC009309.1, RNF103, RNU2-63P, LOC105374852,
KRCC1, ENSG00000288734, EIF2AK3-DT, AC012307.1, ENSG00000204685, STARD7, CIAO1, NEURL3, TMEM131, CNOT11, SNORD89, AC007278.1, AC005040.2, NPHP1, MTLN, BCL2L11, RN7SL297P, CKAP2L, AMANZI, DDX18, DBI, C2orf76, RNU6-259P, AMMECR1L, PTPN18,
CCNT2, ENSG00000224043, MANEALP1, DARS1, DARS1-AS1, ENSG00000232606, ENSG00000287115, LOC124900532, EPC2, ENSG00000228236, LINC01818, RND3, AC104777.1, RBM43, NR4A2, GALNT5, UPP2-IT1, CCDC148, PKP4, GCA, CSRNP3, TTC21B, SCN9A, NOSTRIN, FASTKD1,
GORASP2, HAT1, DLX2, DLX2-DT, SP3, LINC01960, CIRSR, SCRN3, WIPF1, AC010894.3, PDE11A, AC010680.2, SESTD1, CWC22, UBE2E3, AC021851.2, TFPI, WDR75, ENSG00000288866, ASNSD1, ASDURF, ENSG00000286165, ANKAR, ORMDL1, HIBCH,
GLS, STAT1, STAT4-AS1, STK17B, CCDC150, PGAP1, HSPE1-MOB4, SPATS2L, ENSG00000290905, ORC2, ENSG00000183308, CDK15, SUMO1, ENSG00000226261, AC064836.2, AC064836.3, ABI2, RAPH1, PPIAP68, AC007679.1, ENSG00000229647, CREB1, FZD5, RNA5SP120, PNKD,
BCS1L, ZNF142, NHEJ1, STK11IP, ENSG00000290000, ENSG00000224121, WDFY1, ENSG00000286239, ENSG00000230621, SLC19A3, ENSG00000183514, ENSG00000289157, GPR55, SAG, DGKD, AC013726.1, AC114812.2, AGAP1, PER2, AC023787.1, DUSP28, PPP1R7, PASK, RNA5SP122, ATG4B,
THAP4, ING5, ENSG00000235151, RNU6-917P, ZNF343, ENSG00000256566, NOP56, MIR1292, IDH3B, ENSG00000228293, ENSG00000241690, C20orf141, TMEM239, SLC4A11, AL109976.1, RPS4XP2, SLC23A2, TMEM230, HSPBAP1P1, SNAP25, AL050403.2, JAG1, LINC00687, BTBD3, TASP1,
PCSK2, AL359511.3, AL035045.1, KAT14, ZNF133, RALGAPA2, LINC03125, ENSG00000234832, AL157413.1, ABALON, TPX2, ENSG00000289492, PDRG1, RNA5SP481, PXMP4, RALY, RALY-AS1, AHCY, ITCH, ENSG00000289720, LOC124900460, CPNE1, RBM12, ROMO1, NFS1,
AL035420.1, NORAD, DSN1, AL109614.1, SNORA71A, ACTR5, ENSG00000226243, PKIG, SNX21, CD40, ZMYND8, ARFGEF2, SNAI1, PEDS1-UBE2V1, PEDS1, NFATC2, ZFP64, ENSG00000231703, AC006076.1, PCK1, VAPB, STX16, STX16-NPEPL1, CTSZ, FAM217B,
PPP1R3D, LOC105372703, RPL7P3, PTK6, SAMSN1, ENSG00000228600, AJ009632.1, USP25, C21orf91, APP-DT, LINC00161, ENSG00000236056, BACH1-IT1, KRTAP19-5, IFNAR1, ENSG00000289238, TMEM50B, SETD4, RNU6-992P, CLDN14, TTC3, DSCR4, DSCR8, PSMG1, BRWD1,
ENSG00000255568, GET1, B3GALT5, AF064860.1, AP006748.1, PCSEAT, RIPK4, ENSG00000289513, PRDM15, PKNOX1, ENSG00000281420, CSTB, AJ011931.1, ENSG00000234121, AC007666.2, TANGO2, MIR3618, MIR1306, LINC00896, ZNF74, THAP7, THAP7-AS1, UBE2L3, SDF2L1, AP000553.3,
LOC107985532, MIR301B, MIR130B, AP000553.2, ENSG00000284621, ENSG00000284651, ENSG00000284654, IGLVI-68, ENSG00000249333, IGLVIV-65, IGLV6-57, AC244250.1, ENSG00000253822, IGLV3-19, ENSG00000253234, RAB36, BCR, BCRP8, SMARCB1, ENSG00000231933, TFIP11, TFIP11-DT, TPST2, RHBDD3, EWSR1,
GAS2L1, AC000035.1, ZMAT5, UQCR10, ENSG00000289888, SEC14L4, GAL3ST1, EIF4ENIF1, AL096701.4, AL008719.1, ENSG00000230866, MIR3909, MIR6069, APOL6, APOL3, NCF4-AS1, MPST, ENSG00000235237, CYTH4, ENSG00000100101, NOL12, AL031587.4, KDELR3, ENSG00000288106, AL022318.1,
CBX7, SYNGR1, MIEF1, ENSG00000235513, TEF, NDUFA6, NDUFA6-DT, AL021878.2, TTC38, ENSG00000232897, MIR6821, ENSG00000144455, EGOT, LMCD1, ENSG00000227110, PRRT3, AC022001.2, TSEN2, RPL32, NUP210, EAF1, METTL6, HACL1, SATB1, SGO1,
ENSG00000231304, RBMS3-AS2, AC096921.2, DYNC1LI1, UBP1, ARPP21-AS1, GOLGA4-AS1, XYLB, WDR48, SCN11A, AC099332.1, ENSG00000291315, ENSG00000289169, RPL7AP83, SEC22C, CCDC13-AS2, CCDC13, HIGD1A, ENSG00000280571, ENSG00000227245, TMEM42, MIR564, LIMD1, CCR5, DHX30,
MAP4, PLXNB1, CELSR3, NCKIPSD, WDR6, QRICH1, ENSG00000290315, USP19, MIR4271, AMT, ENSG00000283189, DAG1, APEH, GMPPB, MIR6872, IFRD2, TUSC2, HEMK1, CISH, MAPKAPK3, ACTR8, ENSG00000240708, RPS8P5, PDHB, KCTD6,
AC116036.2, RPL10AP6, PRICKLE2, AC114401.1, EOGT, ENSG00000244513, RN7SL418P, SAMMSON, UBE2Q2P9, LINC00870, AC134508.2, PDZRN3, AC108690.1, CGGBP1, ZNF654, RNU6-488P, RIOX2, CPOX, ST3GAL6, COL8A1, ENSG00000243495, TRMT10C, BBX, MYH15, AC117430.1,
ENSG00000240766, C3orf52, ENSG00000242770, BOC, GRAMD1C, LOC124909412, B4GALT4, GSK3B, LRRC58, BTNL12P, FBXO40, CSTA, KPNA1, LOC107984000, PARP14, SEC22A, ALG1L1P, ZXDC, ENSG00000288769, AC080005.1, ENSG00000206417, NUDT16-DT, NUDT16, DNAJC13, BFSP2-AS1,
PPP2R3A, MSL2, ARMC8, FAIM, PIK3CB, MRPS22, COPB2, COPB2-DT, RASA2, ATP1B3, PAQR9, PAQR9-AS1, DIPK2A, AGTR1, WWTR1-AS1, RNF13, ENSG00000242791, ENSG00000240477, EIF2A, AADACP1, AADAC, ENSG00000242908, SLC33A1, ENSG00000284952, LOC105374174,
SSR3, TRIM59, TRIM59-IFT80, TOMM22P6, PDCD10, SERPINI1, GOLIM4, AC069243.1, PRKCI, NAALADL2, RNU6-681P, TBL1XR1, LINC00501, ACTL6A, PEX5L, PEX5L-AS2, DCUN1D1, ABCC5, HTR3C, DVL3, POLR2H, EHHADH-AS1, AHSG, ST6GAL1, ENSG00000234076,
LOC102724877, AC080129.1, XXYLT1-AS2, RN7SL36P, ACAP2, RNU6-910P, ENSG00000232065, DLG1, DLG1-AS1, ZNF718, ABCA11P, FGFRL1, AC147067.1, TACC3, TMEM129, RNA5SP155, BOD1L1, MIR5091, ENSG00000250634, KLF17P2, ENSG00000283219, DHX15, SOD3, ENSG00000286212, ARAP2,
PGM2, TBC1D1, LINC01258, UBE2K, AC095057.2, RNU7-74P, GUF1, NFXL1, LRRC66, SCFD2, ENSG00000250815, CHIC2, ENSG00000287534, RNU6-197P, MRPL22P1, PAICS, ENSG00000236562, UBA6, UBA6-DT, UGT2B15, UGT2B10, UGT2A3, ENSG00000251685, UGT2B7, SULT1E1,
JCHAIN, NAAA, SCARB2, FAM47E, CNOT6L, AC112253.1, AC092542.1, PLAC8, LOC100419572, DMP1-AS1, HERC5, PYURF, PIGY, PIGY-DT, ENSG00000224207, CISD2, DKK2, CASP6, ENSG00000291201, MYOZ2, ARLN, ANXA5, BLTP1, ENSG00000251526, ANKRD50,
AC093591.2, MFSD8, ABHD18, LINC02615, ENSG00000280711, ENSG00000280352, NOCT, ENSG00000196951, ELMOD2, LINC02432, INPP4B, GAB1, OTUD4, NR3C2, LRBA, ARFIP1, TIGD4, RNU6-1196P, FGB, FGG, PPID, PSME2P3, KLHL2, LINC01179, RN7SKP188,
SAP30-DT, FBXO8, CEP44, SPATA4, LINC01098, TEMN3-AS1, TENM3, RNU2-34P, LOC112268472, WWC2, WWC2-AS2, LINC02363, IRF2, IRF2-DT, AC099343.4, CENPU, SNX25, SORBS2, AC116351.2, MRPL36, AC091932.1, LOC646012, AC026785.3, ENSG00000248693, ENSG00000250984,
RNU6-363P, LINC02160, ENSG00000250914, AMACR, ENSG00000289791, AGXT2, EGFLAM-AS4, ENSG00000249071, LIFR, RICTOR, ENSG00000289196, CARD6, SELENOP, NIM1K, NNT, ENSG00000248092, ESM1, AC034238.2, SETD9, AC008786.1, PDE4D-AS1, ENSG00000251682, LINC03123, DIMT1, ENSG00000236068,
ENSG00000248288, PPWD1, ERBIN, ENSG00000249352, CDK7, FCHO2, ENSG00000272081, POC5, IQGAP2-AS1, ENSG00000250330, LINC01455, MTX3, THBS4-AS1, VCAN-AS1, MIR4280, ENSG00000249514, SLF1, KIAA0825, AC025766.1, GGCTP1, AC009126.1, RPS9P3, NREP-AS1, KCNN2, AK3P4,
DTWD2, TNFAIP8, PRR16, ENSG00000249312, P4HA2, PDLIM4, MIR3936, TH2LCRR, ZCCHC10, ENSG00000287054, HSPA4, ENSG00000279691, AC113410.4, ENSG00000280104, FSTL4, CXCL14, AC034206.1, LOC107986453, VTRNA2-1, Vault-3, ENSG00000275646, ENSG00000277524, CTB-1I21.1, KDM3B, ECSCR,
ENSG00000279686, CXXC5-AS1, ENSG00000254363, ANKHD1-DT, PCDHA13, ENSG00000278901, TAF7, ENSG00000288095, ENSG00000228737, NR3C1, ENSG00000249881, KCTD16, ADRB2, PPARGC1B, MIR378A, ENSG00000286331, AC008641.1, MIR378H, CLINT1, EBF1, LINC02202, ENSG00000249738, PTTG1, CCNG1, HMMR,
NUDCD2, LOC102546299, LOC100128059, NPM1, BOD1, ENSG00000253428, AC139493.2, CDHR2, MXD3, DBN1, PROP1, ENSG00000274716, MGAT1, AC008443.9, SNORD95, EXOC2, ENSG00000271727, PRP4K, AL138831.1, FARS2, LYRM4, FARS2-AS1, ENSG00000203498, SSR1, NEDD9,
ENSG00000290062, TMEM170B, LOC101928253, ENSG00000271888, KATNBL1P5, SCGN, ENSG00000290217, LINC02980, U91328.3, H2AC4, H1-4, ENSG00000291338, H3C4, HCG11, ZNF204P, H2BC13, ENSG00000217862, H2AC13, H4C11, ENSG00000286819, Z98745.2, ENSG00000204709, GABBR1, HLA-F-AS1, ENSG00000273340,
RNF39, TRIM15, TRIM26, MRPS18B, DHX16, ENSG00000222895, POU5F1, ENSG00000227198, C6orf47, CSNK2B, MSH5, MSH5-SAPCD1, ENSG00000289637, CFB, AGPAT1, RNF5, GPSM3, TAP2, ENSG00000250264, VPS52, RPS18, RGL2, KRT18P9, NUDT3, ATP6V1FP1,
ARMC12, ENSG00000232909, BRPF3, ENSG00000246982, TBC1D22B, TMEM217, TMEM217B, DNAH8, ENSG00000236355, C6orf132, ATP6V0CP3, TBCC, PEX6, KLHDC3, MEA1, SRF, TTBK1, SLC22A7, AL136131.3, SCIRT, SLC29A1, NFKBIE, CENPQ, MMUT, LOC100505985,
FBXO9, LOC128031835, RAB23, ENSG00000218617, FAM135A, FAM135A-AS1, SDHAF4, SMAP1, OGFRL1, AL035467.2, RIMS1, RPS6P8, ENSG00000229862, COL12A1, LOC124901509, PHIP, AL356776.2, HMGN3, AL391840.3, PRSS35, CEP162, ENSG00000279616, SLC35A1, MANEA, MANEA-DT,
NDUFAF4, FBXL4, FAXC, TSTD3P, HACE1, ENSG00000271099, RNU6-117P, PDSS2, ENSG00000272476, AFG1L, CCDC162P, MICAL1, LOC105377940, SLC16A10, Z97989.1, AL357514.1, MARCKS, ENSG00000287933, ENSG00000234117, TRAPPC3L, MAN1A1, AL078600.1, ENSG00000219784, TPD52L1, ECHDC1,
KIAA0408, ARHGAP18, SMLR1, VNN3P, LINC01010, AL121970.1, LOC124901407, MTFR2, ENSG00000230533, LINC02539, ARFGEF3, ENSG00000218499, HEBP2, ENSG00000215878, LOC124900217, TXLNB, CITED2, MIR3668, VTA1, NMBR, FUCA2, ENSG00000257065, ZC2HC1B, RNA5SP222, AL138916.2,
STXBP5, LRP11, RAET1K, SYNE1, RNA5SP223, RPL31P29, SNX9-AS1, SERAC1, GTF2H5, TMEM181, RSPH3, TAGAP-AS1, LOC124901449, SLC22A3, QKI, RNASET2, CEP43, Z94721.1, ENSG00000272980, Z94721.3, AL136129.1, PSMB1, GET4, GPR146, RN7SKP130,
ENSG00000235944, ENSG00000291099, PMS2, USP42, FAM220A, SMIM10L3, AC007128.2, PHF14, ARL4A, ETV1, DGKB, AGMO, ANKMY2, BZW2, AHR, SNX13, ENSG00000279048, SP8, ENSG00000289109, ENSG00000253552, AC005013.1, NT5C3A, AC007350.1, RNU6-438P, TRG-AS1,
VPS41, YAE1-DT, YAE1, ENSG00000106540, AC004837.3, ENSG00000290065, LOC124901619, POLR2J4, ENSG00000273432, ENSG00000290872, POLD2, NPC1L1, SUN3, FIGNL1, GRB10, LINC03006, ENSG00000272693, GUSB, SBDS, ENSG00000291153, PMS2P4, ENSG00000223948, BAZ1B, CLDN3, METTL27,
LAT2, GTF2I, HIP1, TMEM120A, ZP3, ENSG00000281008, SEMA3C, SEMA3A, AC005009.1, ABCB1, AC003991.1, FAM133B, CDK6-AS1, ENSG00000278388, COL1A2-AS1, SMURF1, PTCD1, CPSF4, ZBED8L, TAF6, CNPY4, LAMTOR4, ENSG00000288976, SPACDR, AGFG2,
PCOLCE-AS1, AP1S1, PMPCB, PSMC2, RINT1, ATXN7L1, LOC105375440, ENSG00000243193, CBLL1, CBLL1-AS1, ZNF277-AS1, AC006159.1, ENSG00000276100, ENSG00000275054, LSM8, RNA5SP240, WASL, WASL-DT, MIR592, ZNF800, ARF5, ENSG00000292309, STRIP2, SSMEM1, CPA4,
MEST, EEF1B2P6, EXOC4, MIR6133, RPS15AP23, SLC35B4, AKR1B10, AKR1B15, AGBL3, AC083862.2, WDR91, CNOT4, NUP205, FAM180A, AC083880.1, PARP12, MKRN1, AC004918.4, SSBP1, WEE2-AS1, PRSS2, GSTK1, CASP2, ENSG00000231840, TPK1,
CNTNAP2, RNU7-20P, ENSG00000286171, AC073140.2, RNY1, GHET1, ZNF398, ZNF862, ATP6V0E2, ATP6V0E2-AS1, LINC00996, TMUB1, NUB1, ENSG00000214106, ENSG00000217825, AC099552.5, RNF32, RNF32-DT, RNF32-AS1, UBE3C, ENSG00000280266, ENSG00000288985, ARHGEF10, TNKS, RP1L1,
C8orf74, ENSG00000245281, PSD3, CSGALNACT1, PPP3CC, LOC105379321, TNFRSF10A, TNFRSF10A-DT, R3HCC1, LOC100130612, SCARA5, INTS9, HMBOX1, KIF13B, AC137579.2, AC137579.1, PLPBP, STAR, TACC1, AC067817.1, TCIM, FNTA, ENSG00000253186, SNTG1, ENSG00000288818,
ENSG00000253821, ENSG00000254119, ARMC1, CPA6, AC021785.1, ENSG00000253173, ELOC, AC062004.1, PKIA-AS1, LINC01607, TPD52, RPS5P5, AC012533.1, ENSG00000280193, AC060765.1, RBIS, RMDN1, RBM12B, RBM12B-DT, RBM12B-AS1, RAD54B, CPQ, COX6C, AC105328.1, POLR2K
